# racemase and epimerase activity, acting on carbohydrates and derivatives

Organism: Homo sapiens
Source: Gene Ontology annotations
Aspect: molecular function
Evidence codes: IBA biological aspect of ancestor; IEA electronic annotation; ISS sequence or structural similarity

Catalysis of a reaction that alters the configuration of one or more chiral centers in a carbohydrate molecule.

Genes annotated directly (6):
- RPEL1 (ribulose-5-phosphate-3-epimerase like 1): enables, IEA
- RPE (ribulose-5-phosphate-3-epimerase): enables, IEA
- GALM (galactose mutarotase): enables, IEA
- FUOM (fucose mutarotase): enables, ISS; IBA; IEA
- GLCE (glucuronic acid epimerase): enables, ISS; IEA
- GPI (glucose-6-phosphate isomerase): enables, ISS

Further genes annotated to more specific terms (6):
- DSEL (dermatan sulfate epimerase like)
- GNE (glucosamine (UDP-N-acetyl)-2-epimerase/N-acetylmannosamine kinase)
- GALE (UDP-galactose-4-epimerase)
- DSE (dermatan sulfate epimerase)
- GFUS (GDP-L-fucose synthase)
- RENBP (renin binding protein)

Identifier: GO:0016857
Parent terms: is a racemase and epimerase activity
Child terms with annotated genes: UDP-N-acetylglucosamine 4-epimerase activity (1); UDP-glucose 4-epimerase activity (1); aldose 1-epimerase activity (1); D-ribulose-phosphate 3-epimerase activity (2); UDP-N-acetylglucosamine 2-epimerase activity (1); L-fucose mutarotase activity (1); heparosan-N-sulfate-glucuronate 5-epimerase activity (1); chondroitin-glucuronate 5-epimerase activity (2); GDP-mannose 3,5-epimerase activity (1); glucose-6-phosphate 1-epimerase activity (1); N-acylglucosamine 2-epimerase activity (1)
